dorsal part of PHyB
Mus musculus (genes given as human orthologs), Harmonizome dataset Allen Brain Atlas Adult Mouse Brain Tissue Gene Expression Profiles

Set type: tissue
Association: gene-tissue associations by differential expression of gene across tissues
Measurement: gene expression by in situ hybridization

High expression (223):
KRT34, JAG1, PMCH, TENT5A, HCRT, FEZF1, LGALS2, POLDIP3, VMO1, ADRA2A, NR5A1, CCDC78, SLC12A4, NENF, C5, SCP2D1, NKAIN2, CHAF1A, UCP1, AMHR2, KIF17, SPON2, GPR62, GABRP, SLC1A4,
DCAF12, CAMSAP1, SLC24A1, SLC25A38, LY96, N4BP1, COPG1, RPN2, LCN8, ESYT3, CWC15, NUBPL, LYSET, PHOSPHO2, NAPEPLD, CSN2, TMEM179, CLDN12, GPR35, EPPIN-WFDC6, ZBTB5, L3MBTL1, GRAMD1A, SEMA4F, VASH2,
GNAI2, UGT1A4, CMTR1, SPTLC3, PGAP1, ADAMTS1, AAMP, MESD, BPI, CEACAM1, GSTZ1, TACR3, GTF3C2, NAGS, QRFP, SETDB2, KIF16B, PCYOX1, DUSP19, GAL, C1orf146, STK25, PCTP, ZNF519, PEG10,
TMEM183A, PIGL, TTLL8, ZNF202, PKP3, CABYR, WEE2, CD8B, GPR50, ASB4, BRD1, TRO, ABCC9, LDOC1, GARRE1, DES, SLC35F5, BHLHA15, DCLRE1B, TMBIM6, SETD1A, MSRB2, ZHX1, OR1Q1, POLE3,
ZC2HC1B, ASCL2, LARS2, GALR1, OR56A3, ZFR, CNPY3, FBXO10, FRMPD2, ATP8A1, DPH2, ORMDL3, RAB5A, DAXX, PDIA2, DDX55, PRMT1, IL27RA, C6orf15, ICAM4, GALNS, OR10V1, TMX1, ZNF112, PDIA6,
BMPER, DCXR, EXOC7, FOXB1, CBX5, RALB, TRHR, IGF2, IL17F, RPS15, RRM2B, EXOSC7, BSPRY, PLAGL1, PAFAH2, COG2, RFX4, RAB27B, PCCA, CLCF1, PITHD1, GCGR, PCSK1, GPS1, NIT2,
SAMSN1, EAF2, PODXL2, AHCY, RPS25, RPL3L, ZMYM5, GSTP1, DDX39B, LRRC58, FXYD6, VAT1, RPS26, ATOH1, LRRC72, HDC, CCT7, MTTP, ERP29, KMT5C, NTAN1, GTF2H2, CNPY4, DNAJB8, PCBD1,
BSX, FAIM2, NSG2, NUCB2, TOP3A, NIPAL4, MYG1, GPX3, EIF3M, PI15, NGB, RD3, SET, TXNDC17, LUC7L, NR0B1, BCAP29, TNFRSF17, ACTBL2, BAG2, VPS11, SHD, CMTM7, PNCK, FGFR3,
CHRM5, TLR6, RBM27, ETS2, RAD51B, NADSYN1, WFDC5, OTX1, TUBG2, SLPI, FAM53A, XPC, CTXN2, XIRP2, N4BP2L1, ANKS6, AMACR, OR5AR1, CD200R1, FBXO17, COLEC11, PGRMC1, MCFD2

Low expression (288):
SPPL2C, INIP, CD207, GTSF1L, POLL, COL4A6, ITGA9, PLGRKT, DPPA2, RAPGEF6, CBX6, CFAP299, VPS36, MTRF1L, TMEM256, LRP4, CHST14, TAF5L, COL18A1, RILP, MXD1, GPKOW, PTPRU, EQTN, OR13J1,
UMODL1, KRT35, AMBP, HAL, AMPD1, TERF2, TMED6, CCL3L3, TWIST1, POLR2G, PIGO, TOMM40, GRAMD2A, LPP, FOXRED2, TRIM8, OCA2, ALOXE3, CNEP1R1, SPATA25, GID4, PEX10, ZDHHC21, MYO5C, EXOC4,
TSPYL5, PHEX, SELENOI, QRICH1, OSM, NAA50, NEDD1, UBE2U, CHLSN, PTGER3, PDCD1LG2, ABHD6, RTP1, LOC728637, NXT2, LDLRAD3, MRO, EEF1AKMT2, OR3A3, CMTM2, TP53INP2, OTC, MYCBP, UPK1A, RNF20,
TPRG1, MAN1C1, ZNF317, RAB7A, HDX, MCHR1, DEPDC1B, TRIML1, AADACL4, BAZ1A, CSTF1, BRSK2, GMPPB, TPPP2, OGG1, CYP2C18, CLEC16A, GGPS1, CCDC169-SOHLH2, AWAT2, RAD52, ZNF382, ERBIN, TEX30, GLT1D1,
PPARGC1B, P3H2, DIPK2A, GINS3, PABPC5, NCBP1, KCNK6, POLH, GPCPD1, PGK2, HIF1AN, CCNA1, GDF10, SNAP23, NKPD1, KCP, CIP2A, NUDT22, SRSF9, SFMBT2, DGKZ, ZNF778, KRT75, DNALI1, GZMA,
HEATR3, RBMX, TMED5, CEL, ZBTB35, DHX38, NUP133, GFOD1, HPS4, SERINC4, MYCT1, KSR1, GRPEL2, GNG13, GRIK4, ABHD17A, CD84, FBXO27, C12orf42, CLDN14, SCUBE1, PRPS2, CFL1, TMEM135, ACBD5,
SRARP, SNX17, TMEM220, CCNG2, LRRTM3, TBXA2R, JAK1, PRKD2, GAL3ST2, POLRMT, AHDC1, PPIG, TMEM132C, KPNA2, PPP1R3D, DUSP12, RABEP1, LSM14B, TTLL10, ZPLD1, MLLT10, TMEM216, HARBI1, TRIM42, TATDN3,
ARHGAP42, PALS2, PTPRS, SLC25A40, SMCO2, HNRNPR, CCNY, PATJ, SPRY3, PIGM, CKLF, DDX49, PGBD1, PRADC1, PPP2R1B, AOC3, MPP7, MORC4, SGO1, VRK1, TM7SF2, TRIM10, CDK5RAP2, ADGRA2, TBC1D9,
LARGE2, CRISP1, CNTN4, SSMEM1, ZKSCAN5, ANGPTL4, STARD3, GIPC2, FXYD3, KCNG1, PIH1D1, TCF12, CACTIN, GPR18, TLK2, BRD9, HES2, INSC, TAMM41, LBR, PURB, RAB3D, MCM6, STK10, KRT76,
TGM4, DHPS, RASEF, C1orf115, LRRC8B, MYSM1, SLC38A12, MSH6, MKKS, ADGRG3, SLC37A2, MERTK, FSIP1, JAGN1, INTS6, ZFAND4, PCGF3, PGGHG, KCNH2, SLC35E2B, KIF1C, KDM5C, KRT82, LSR, TPCN1,
C3orf18, MGME1, LEP, IFT70B, GAPDH, IRF4, COPS9, TRIM23, SERTAD1, SERPINA7, CEP72, ACTR6, PEX26, UBE2D1, ZNF277, FUT2, ZBTB16, ARL4D, GUCY1A2, HEATR5A, ZFP2, GSPT1, ZBTB42, SMOC2, KIF9,
USF3, METTL4, KCNS2, ZC2HC1A, PRR9, RNF222, BSN, CACNB4, KIF27, RASA2, PREX2, FOXK1, WTAP
